# T cell activation (GO:0042110)

Organism: Danio rerio
Source: FishEnrichr library GO Biological Process 2018
Set type: genes annotated to a Gene Ontology biological process

Genes (19):
- hspd1 (heat shock protein family D (Hsp60) member 1)
- ifnphi4 (interferon phi 4)
- gemin5 (gem nuclear organelle associated protein 5)
- cd86 (CD86 molecule)
- cd74a (CD74 molecule, major histocompatibility complex, class II invariant chain a)
- ifnphi1 (interferon phi 1)
- ada (adenosine deaminase)
- cd209 (CD209 molecule)
- cd83 (CD83 molecule)
- fynb (FYN proto-oncogene, Src family tyrosine kinase b)
- arpc1b (actin related protein 2/3 complex, subunit 1B)
- snapc3 (small nuclear RNA activating complex, polypeptide 3)
- tnpo3 (transportin 3)
- prkdc (protein kinase, DNA-activated, catalytic subunit)
- rag2 (recombination activating gene 2)
- fyna (FYN proto-oncogene, Src family tyrosine kinase a)
- lsm8 (LSM8 homolog, U6 small nuclear RNA associated)
- jak3 (Janus kinase 3 (a protein tyrosine kinase, leukocyte))
- lck (LCK proto-oncogene, Src family tyrosine kinase)
